Organism: Caenorhabditis elegans
Source: WormBase anatomy annotations

Genes expressed here (1):
- dig-1 (Mesocentin): WBPaper00028377

Structure: SM1L.ppp
post-embryonic cell of pedigree SM1L.ppp
Identifier: WBbt:0007297
Parent terms: is a post-embryonic cell
